Gene set: Submucosal_gland
Species: Homo sapiens
Database: Enrichr library Jensen TISSUES
Set type: genes or proteins expressed in a tissue or cell type
Resource: http://tissues.jensenlab.org/

Genes (17):
AQP5, BPIFA1, CFTR, CLCA1, FBXL13, LYZ, MUC19, MUC2, MUC4, MUC5AC, MUC5B, MUC6, MUC7, NPS, SFTPA2, VIP, XK
